# L-cysteine biosynthetic process

Organism: Candida parapsilosis CDC317
Source: Gene Ontology annotations
Aspect: biological process
Evidence codes: IEA electronic annotation

The chemical reactions and pathways resulting in the formation of L-cysteine, 2-amino-3-mercaptopropanoic acid.

Genes annotated directly: acts upstream of or within, IEA (4):
- CPAR2_300800 (uncharacterized protein)
- CPAR2_203640 (uncharacterized protein)
- SNZ1 (pyridoxine biosynthesis protein)
- MET15 (bifunctional cysteine synthase/O-acetylhomoserine aminocarboxypropyltransferase)

Identifier: GO:0019344
Synonyms: cysteine anabolism; cysteine biosynthesis; cysteine formation; cysteine synthesis
Parent terms: is a sulfur amino acid biosynthetic process; is a serine family amino acid biosynthetic process; is a proteinogenic amino acid biosynthetic process
